# positive regulation of Arp2/3 complex-mediated actin nucleation

Organism: Homo sapiens
Source: miEAA, miRPathDB GO Biological process mature

microRNAs (3):
hsa-miR-155-5p hsa-miR-27a-3p hsa-miR-5681b
